microRNA set: BRCA1
Species: Homo sapiens
Database: miEAA, NPInter mature

microRNAs (8):
hsa-miR-200b-3p hsa-miR-200c-3p hsa-miR-335-3p hsa-miR-146b-3p hsa-miR-146a-3p hsa-miR-186-3p hsa-miR-429 hsa-miR-576-3p
